# resistance to chemicals: increased (parnafungin)

Organism: Candida albicans SC5314
Source: Candida Genome Database phenotype annotations

Genes whose perturbation gives this phenotype (12):
- CAALFM_C406210CA (RNA-binding GTPase): null, heterozygous diploid, competitive growth PMID:19623926
- RPO26 (DNA-directed RNA polymerase core subunit): null, heterozygous diploid, competitive growth PMID:19623926
- RPB2: null, heterozygous diploid, competitive growth PMID:19623926
- RPB7 (DNA-directed RNA polymerase II subunit): null, heterozygous diploid, competitive growth PMID:19623926
- UTP20 (Utp20p): null, heterozygous diploid, competitive growth PMID:19623926
- CAALFM_C703850WA (uncharacterized protein): null, heterozygous diploid, competitive growth PMID:19623926
- UTP22 (rRNA-processing protein): null, heterozygous diploid, competitive growth PMID:19623926
- CAALFM_C405630WA (DNA-directed RNA polymerase II core subunit): null, heterozygous diploid, competitive growth PMID:19623926
- DIP2 (snoRNA-binding rRNA-processing protein): null, heterozygous diploid, competitive growth PMID:19623926
- RPB8 (DNA-directed RNA polymerase core subunit): null, heterozygous diploid, competitive growth PMID:19623926
- NOP14 (snoRNA-binding rRNA-processing protein): null, heterozygous diploid, competitive growth PMID:19623926
- POP2 (CCR4-NOT core DEDD family RNase subunit): null, heterozygous diploid, competitive growth PMID:19623926

Parent terms: is a resistance to chemicals: increased
